Organism: Xenopus laevis
Source: Alliance of Genome Resources disease annotations
Evidence codes: IEA electronic annotation

Associated genes (1):
- ndufaf3.L (NADH:ubiquinone oxidoreductase complex assembly factor 3 L homeolog): implicated via orthology, IEA based on NDUFAF3 (Hsa)

Disease: nuclear type mitochondrial complex I deficiency 18
A nuclear type mitochondrial complex I deficiency that has material basis in homozygous or compound heterozygous mutation in the NDUFAF3 gene on chromosome 2p21.31.
Identifier: DOID:0112070
Synonyms: MC1DN18
Parent terms: is a autosomal recessive disease; is a nuclear type mitochondrial complex I deficiency
